# OR7A5

Organism: Homo sapiens
Source: Harmonizome dataset Pathway Commons Protein-Protein Interactions
Set type: interacting protein
Association: protein-protein associations from low-throughput or high-throughput protein-protein interaction data
Measurement: association by data aggregation

olfactory receptor, family 7, subfamily A, member 5. Olfactory receptors interact with odorant molecules in the nose, to initiate a neuronal response that triggers the perception of a smell. The olfactory receptor proteins are members of a large family of G-protein-coupled receptors (GPCR) arising from single coding-exon genes. Olfactory receptors share a 7-transmembrane domain structure with many neurotransmitter and hormone receptors and are responsible for the recognition and G protein-mediated transduction of odorant signals. The olfactory receptor gene family is the largest in the genome. The nomenclature assigned to the olfactory receptor genes and proteins for this organism is independent of other organisms. [provided by RefSeq, Jul 2008] (NCBI Entrez Gene Database, 26659)

Genes (1):
APP

Link: http://www.ncbi.nlm.nih.gov/gene/26659
